Organism: Homo sapiens
Source: Enrichr library Orphanet Augmented 2021
Set type: genes associated with a disease
Resource: http://www.orphadata.org/

Genes (101):
- AADAT (aminoadipate aminotransferase)
- ACO1 (aconitase 1)
- ADGRL2 (adhesion G protein-coupled receptor L2)
- AJUBA (ajuba LIM protein)
- ALDH7A1 (aldehyde dehydrogenase 7 family member A1)
- AMOTL2 (angiomotin like 2)
- ANTXR1 (ANTXR cell adhesion molecule 1)
- AOX1 (aldehyde oxidase 1)
- APBB2 (amyloid beta precursor protein binding family B member 2)
- ARHGAP29 (Rho GTPase activating protein 29)
- BMPR1A (bone morphogenetic protein receptor type 1A)
- CADPS2 (calcium dependent secretion activator 2)
- CALD1 (caldesmon 1)
- CALU (calumenin)
- CAP2 (cyclase associated actin cytoskeleton regulatory protein 2)
- CCN1 (cellular communication network factor 1)
- CCN2 (cellular communication network factor 2)
- CCND1 (cyclin D1)
- COL12A1 (collagen type XII alpha 1 chain)
- COL1A1 (collagen type I alpha 1 chain)
- DCBLD2 (discoidin, CUB and LCCL domain containing 2)
- DDAH1 (dimethylarginine dimethylaminohydrolase 1)
- DOCK1 (dedicator of cytokinesis 1)
- EGFR (epidermal growth factor receptor)
- ENAH (ENAH actin regulator)
- ENPP1 (ectonucleotide pyrophosphatase/phosphodiesterase 1)
- ERRFI1 (ERBB receptor feedback inhibitor 1)
- FAM114A1 (family with sequence similarity 114 member A1)
- FARP1 (FERM, ARH/RhoGEF and pleckstrin domain protein 1)
- FAT1 (FAT atypical cadherin 1)
- FERMT2 (FERM domain containing kindlin 2)
- FIGN (fidgetin, microtubule severing factor)
- FKBP10 (FKBP prolyl isomerase 10)
- FN1 (fibronectin 1)
- FZD4 (frizzled class receptor 4)
- GGCX (gamma-glutamyl carboxylase)
- GNG12 (G protein subunit gamma 12)
- GPC6 (glypican 6)
- GPX8 (glutathione peroxidase 8 (putative))
- GULP1 (GULP PTB domain containing engulfment adaptor 1)
- HMCN1 (hemicentin 1)
- KANK2 (KN motif and ankyrin repeat domains 2)
- KDELR3 (KDEL endoplasmic reticulum protein retention receptor 3)
- KIRREL1 (kirre like nephrin family adhesion molecule 1)
- LAMB1 (laminin subunit beta 1)
- LAMB2 (laminin subunit beta 2)
- LAMC1 (laminin subunit gamma 1)
- LIFR (LIF receptor subunit alpha)
- LRIG3 (leucine rich repeats and immunoglobulin like domains 3)
- MAGI1 (membrane associated guanylate kinase, WW and PDZ domain containing 1)
- MATN3 (matrilin 3)
- MET (MET proto-oncogene, receptor tyrosine kinase)
- MOCS1 (molybdenum cofactor synthesis 1)
- MPDZ (multiple PDZ domain crumbs cell polarity complex component)
- MYO1B (myosin IB)
- NCKAP1 (NCK associated protein 1)
- NECTIN3 (nectin cell adhesion molecule 3)
- NR2F2 (nuclear receptor subfamily 2 group F member 2)
- PARD3B (par-3 family cell polarity regulator beta)
- PARVA (parvin alpha)
- PAWR (pro-apoptotic WT1 regulator)
- PCYOX1 (prenylcysteine oxidase 1)
- PDGFRL (platelet derived growth factor receptor like)
- PGM3 (phosphoglucomutase 3)
- PHLDB2 (pleckstrin homology like domain family B member 2)
- PLOD2 (procollagen-lysine,2-oxoglutarate 5-dioxygenase 2)
- PLS3 (plastin 3)
- PPIC (peptidylprolyl isomerase C)
- PRKD1 (protein kinase D1)
- PRTG (protogenin)
- PTPN14 (protein tyrosine phosphatase non-receptor type 14)
- PTPN21 (protein tyrosine phosphatase non-receptor type 21)
- PTPRG (protein tyrosine phosphatase receptor type G)
- PTPRK (protein tyrosine phosphatase receptor type K)
- RAI14 (retinoic acid induced 14)
- RASSF8 (Ras association domain family member 8)
- RND3 (Rho family GTPase 3)
- ROR1 (ROR family WNT receptor 1)
- SEC23A (SEC23 homolog A, COPII component)
- SGCE (sarcoglycan epsilon)
- SH3BP4 (SH3 domain binding protein 4)
- SH3D19 (SH3 domain containing 19)
- SIX4 (SIX homeobox 4)
- SLC38A4 (solute carrier family 38 member 4)
- SLC39A14 (solute carrier family 39 member 14)
- SLC7A2 (solute carrier family 7 member 2)
- SMARCA1 (SNF2 related chromatin remodeling ATPase 1)
- SNX7 (sorting nexin 7)
- STC1 (stanniocalcin 1)
- SYDE1 (synapse defective Rho GTPase activating protein 1)
- TBX3 (T-box transcription factor 3)
- TEAD1 (TEA domain transcription factor 1)
- TJP1 (tight junction protein 1)
- TOM1L1 (target of myb1 like 1 membrane trafficking protein)
- TPM1 (tropomyosin 1)
- TSPAN6 (tetraspanin 6)
- UACA (uveal autoantigen with coiled-coil domains and ankyrin repeats)
- UGDH (UDP-glucose 6-dehydrogenase)
- VSIG10 (V-set and immunoglobulin domain containing 10)
- WWTR1 (WW domain containing transcription regulator 1)
- YAP1 (Yes1 associated transcriptional regulator)

Set: Hypopigmentation-punctate palmoplantar keratoderma syndrome ORPHA:324561
